Organism: Homo sapiens
Source: miEAA, miRTarBase mature

microRNAs (8):
hsa-miR-18a-3p, hsa-miR-203a-3p, hsa-miR-204-3p, hsa-miR-27b-3p, hsa-miR-34a-5p, hsa-miR-615-3p, hsa-miR-877-3p, hsa-miR-92a-3p

microRNA set: KHDRBS1
